Organism: Homo sapiens
Source: miEAA, GO Annotations indirect mature

microRNAs (190):
hsa-miR-384, hsa-miR-377-5p, hsa-miR-4722-3p, hsa-miR-6836-3p, hsa-miR-3664-5p, hsa-miR-3192-5p, hsa-miR-130b-5p, hsa-miR-181b-2-3p, hsa-miR-1827, hsa-miR-19b-2-5p, hsa-miR-5571-3p, hsa-miR-6727-3p, hsa-miR-6770-5p, hsa-miR-6779-5p, hsa-miR-329-3p, hsa-miR-3680-5p, hsa-miR-30b-3p, hsa-miR-1976, hsa-miR-4326, hsa-miR-302c-3p, hsa-miR-142-3p, hsa-miR-129-5p, hsa-miR-4257, hsa-miR-19b-1-5p, hsa-miR-6778-3p,
hsa-miR-1910-3p, hsa-miR-6808-5p, hsa-miR-6785-5p, hsa-miR-4731-5p, hsa-miR-30e-5p, hsa-miR-3689b-3p, hsa-miR-6130, hsa-miR-6129, hsa-miR-767-5p, hsa-miR-6504-3p, hsa-miR-653-3p, hsa-miR-6507-5p, hsa-miR-490-3p, hsa-miR-30b-5p, hsa-miR-6835-3p, hsa-miR-4639-3p, hsa-miR-6794-3p, hsa-miR-3620-5p, hsa-miR-4763-3p, hsa-miR-4498, hsa-miR-2467-3p, hsa-miR-20a-5p, hsa-miR-6780a-5p, hsa-miR-4279, hsa-miR-7106-5p,
hsa-miR-4537, hsa-miR-7850-5p, hsa-miR-302b-3p, hsa-miR-6771-3p, hsa-miR-1226-3p, hsa-miR-3191-5p, hsa-miR-7852-3p, hsa-miR-106b-5p, hsa-miR-7110-3p, hsa-miR-335-5p, hsa-miR-4659b-5p, hsa-miR-4675, hsa-miR-1470, hsa-miR-6799-5p, hsa-miR-301b-3p, hsa-miR-520e-3p, hsa-miR-520d-3p, hsa-miR-4510, hsa-miR-3919, hsa-miR-20b-5p, hsa-miR-26b-3p, hsa-miR-4741, hsa-miR-4753-3p, hsa-miR-603, hsa-miR-203a-3p,
hsa-miR-1587, hsa-miR-6833-3p, hsa-miR-3157-5p, hsa-miR-6760-5p, hsa-miR-365a-3p, hsa-miR-149-3p, hsa-miR-372-3p, hsa-miR-6516-5p, hsa-miR-30c-5p, hsa-miR-4438, hsa-miR-526b-3p, hsa-miR-4492, hsa-miR-6077, hsa-miR-3689a-3p, hsa-miR-8485, hsa-miR-7151-3p, hsa-miR-302d-3p, hsa-miR-6133, hsa-miR-6873-5p, hsa-miR-4783-5p, hsa-miR-5089-5p, hsa-miR-6747-3p, hsa-miR-940, hsa-miR-1276, hsa-miR-5590-5p,
hsa-miR-3154, hsa-miR-1273h-5p, hsa-miR-1292-3p, hsa-miR-5001-3p, hsa-miR-520a-3p, hsa-miR-3612, hsa-miR-6506-5p, hsa-miR-6499-3p, hsa-miR-124-3p, hsa-miR-4420, hsa-miR-6086, hsa-miR-6809-3p, hsa-miR-650, hsa-miR-5197-3p, hsa-miR-5680, hsa-miR-3123, hsa-miR-30d-5p, hsa-miR-618, hsa-miR-101-3p, hsa-miR-4659a-5p, hsa-miR-19a-5p, hsa-miR-6893-5p, hsa-miR-6750-3p, hsa-miR-6080, hsa-miR-3666,
hsa-miR-302e, hsa-miR-6873-3p, hsa-miR-17-5p, hsa-miR-6829-3p, hsa-miR-4290, hsa-miR-6883-5p, hsa-miR-4728-5p, hsa-miR-373-3p, hsa-miR-1207-5p, hsa-miR-106a-5p, hsa-miR-520c-3p, hsa-miR-519d-3p, hsa-miR-4656, hsa-miR-505-3p, hsa-miR-3179, hsa-miR-421, hsa-miR-362-3p, hsa-miR-6073, hsa-miR-4671-3p, hsa-miR-7851-3p, hsa-miR-5589-5p, hsa-miR-455-3p, hsa-miR-181b-3p, hsa-miR-4530, hsa-miR-520b-3p,
hsa-miR-619-5p, hsa-miR-126-5p, hsa-miR-411-5p, hsa-miR-762, hsa-miR-4691-3p, hsa-miR-130b-3p, hsa-miR-130a-3p, hsa-miR-1252-5p, hsa-miR-342-3p, hsa-miR-520g-3p, hsa-miR-377-3p, hsa-miR-6511a-5p, hsa-miR-93-5p, hsa-miR-6878-5p, hsa-miR-4776-3p, hsa-miR-5001-5p, hsa-miR-7975, hsa-miR-6817-3p, hsa-miR-6829-5p, hsa-miR-4422, hsa-miR-6823-5p, hsa-miR-4795-3p, hsa-miR-4295, hsa-miR-301a-3p, hsa-miR-30a-5p,
hsa-miR-922, hsa-miR-4714-3p, hsa-miR-4768-5p, hsa-miR-302a-3p, hsa-miR-634, hsa-miR-454-3p, hsa-miR-498-5p, hsa-miR-150-5p, hsa-miR-520h, hsa-miR-512-3p, hsa-miR-6791-3p, hsa-miR-3689c, hsa-miR-6127, hsa-miR-6866-5p, hsa-miR-186-3p

microRNA set: sterol transport (GO:0015918)
